Moyamoya disease
Caenorhabditis elegans, Alliance of Genome Resources disease annotations

A cerebral arterial disease characterized by constriction of certain arteries at the base of the brain. Blood flow is blocked by the constriction and also by blood clots.

Identifier: DOID:13099
Synonyms: cerebrovascular Moyamoya disease; classic Moyamoya disease; Moya Moya disease; Moyamoya syndrome; MYMY; progressive intracranial arterial occlusion
Parent terms: is a carotid artery disease; is a cerebral arterial disease; is a Arterial Occlusive Diseases
Evidence codes: IEA electronic annotation

Associated genes (8):
- timp-1 (NTR domain-containing protein): implicated via orthology, IEA based on TIMP2 (Hsa)
- phac-1 (Phosphatase and actin regulator 2): implicated via orthology, IEA based on PHACTR1 (Hsa)
- act-4 (Actin;Actin-4): implicated via orthology, IEA based on ACT1 (Sce)
- cri-2 (Putative metalloproteinase inhibitor tag-225): implicated via orthology, IEA based on TIMP2 (Hsa)
- act-1 (Actin-1): implicated via orthology, IEA based on ACT1 (Sce)
- act-2 (Actin-2): implicated via orthology, IEA based on ACT1 (Sce)
- anoh-1 (Anoctamin): implicated via orthology, IEA based on ANO1 (Hsa)
- act-5 (Actin): implicated via orthology, IEA based on ACT1 (Sce)
